Organism: Homo sapiens
Source: Harmonizome dataset GO Cellular Component Annotations 2025
Set type: cellular component
Association: gene-cellular component associations from curated gene annotations
Measurement: association by literature curation

Genes (394):
CIAO2B, ADRB2, TUBB8B, MAP6, CENPV, TUBA4A, CBX1, DCDC2B, RPGRIP1, CASP1, BEX4, TAOK1, MACF1, AURKC, ADCY10, KIF5C, AURKA, AGTPBP1, BMERB1, DNAJA1, TEKT3, CCT5, TPPP, SEPTIN12, DST,
CDC20, DAPK3, ANKRD53, TUBB3, RUSC1, KIF20A, ANKFN1, LRPPRC, TTLL1, DNM2, CCT4, CDK16, IQGAP2, CENPF, FHDC1, HDAC6, AGBL5, PRKCI, PIN4, SYNJ1, TUBB8, SHMT2, TBCA, BCL2L10, CEP57,
GABRG3, TUBA3E, SEPTIN4, ERCC2, TUBB4A, CBX3, DZIP1L, CAMSAP1, MZT2A, KIFC3, SEPTIN7, OCRL, BCL2L11, SPRY2, CCAR2, ESRRA, PCM1, KIF3A, AGBL3, KIF7, TUBE1, SIRT2, MAP1B, GTSE1, KIF9,
SPTAN1, TEKT1, MMS19, MAP2K2, PPP2CA, ODF2, HSD3B1, SEPTIN5, KIF14, SEPTIN14, JTB, TEX35, TUBB2A, TPPP2, GAS2L1, PRC1, DYNC2H1, KIF27, TRIM54, CHORDC1, MAP1S, DCDC2, DBT, KIF19, S100B,
GAS2L3, CDK5RAP2, TBCD, ALMS1, TUBAL3, NUMA1, MAP7, SACK1D, KIF18A, KIF25, TRIM63, PTPN7, TTBK2, DNM1, SPICE1, TTLL3, TUBA3D, TMEM237, CHAMP1, KMT5B, CRHBP, TUBA1B, TUBG1, TERF1, PSMD10,
EMD, NISCH, JPT1, SLC25A23, DCDC2C, SARM1, SEPTIN1, PLA2G6, METAP1, SPAG6, NUDC, KIF15, SCAF1, CSPP1, ARL6, SAC3D1, SHTN1, TUBA3C, CLASP2, KIF5B, SEPTIN10, KIAA1671, DNM1L, AGBL2, ANAPC5,
KATNAL1, MAP7D1, ENKD1, MAPRE2, MAPRE1, GTF2F2, MARK4, DPP9, PSRC1, PQBP1, MEFV, SEPTIN11, MAP3K11, FES, CDCA8, SCLT1, LRRC25, MATCAP1, SPATA7, MAPRE3, MPG, KATNBL1, ZBTB49, MAD2L2, CDH26,
CCDC14, PPP2R1A, SLC8A3, CDC27, PMM2, TUBD1, KIF1A, TUBG2, TUBB6, TUBB2B, GAPDH, MTCL2, KATNA1, FSD1, CCDC66, FBXO5, MAPK1, MAEA, ZNF397, TPPP3, NEDD9, MAPT, TUBA1A, CDC42EP2, CLTC,
ARL3, HAUS3, TEKT2, DNAAF5, CDC42EP4, DYNC1H1, VHL, GAS2L2, CLIP1, EML3, MID1IP1, NAV1, CCT3, PPP1R42, MARK1, TUBA1C, KLF4, AKT1, CKAP2, KIF2B, RELL1, MAP7D2, EFHC2, KCNAB2, TEKT4,
FGF13, IFT43, TRIM55, KIF23, DTNBP1, KIF21A, EML4, MID2, CKAP2L, CYLD, ANAPC7, SEPTIN8, BIRC5, RACGAP1, TUBB4B, MTUS1, TTLL8, CDK5, NUDCD2, THAP6, MTUS2, DYNC1LI1, CCT2, CLTCL1, KANK4,
CXCR2, PROC, OVGP1, KIF21B, CLIC4, MAD1L1, KIFC2, CCNB2, CLASP1, KLHL4, EML1, HASPIN, SPAST, KIF2C, AK9, HMMR, TBCB, NPPC, PIK3R4, DNM3, KIF22, SPESP1, SEPTIN9, KIF24, CDK2AP2,
ANXA11, ARHGEF2, SKA1, BAG2, DNALI1, AOX1, TUBB, TTK, RADIL, SEPTIN2, TUBGCP4, DCTN1, KIF6, TOGARAM1, CDK5RAP3, HYPK, WDR11, TUBA8, IFT88, SLAIN2, MX2, MED12, KLHL5, TCP11L1, TUBGCP3,
KIF1B, LRRIQ1, UHRF1, DLG1, MAP7D3, KIF12, KIF2A, TEKT5, POLG2, AGBL1, RASSF1, KATNAL2, DYRK1A, DCUN1D5, KIF3B, MAP4, SPEF1, RGS14, KIF17, CCT6A, GUCA1B, TTLL6, SEPTIN3, AKNA, SYBU,
KIF11, DPYSL2, MTA1, PYCARD, PCIF1, INCENP, KIF3C, TPX2, ATXN7, CSNK1A1, AAMP, BUB1B, PLK1, CCT8, MAP6D1, KIF16B, TMEM138, KATNB1, NDRG1, KIF1C, FAM161B, NUAK1, CCSER2, KIFC1, KIF5A,
BUD31, ARL13B, AURKB, HEPACAM2, CEP131, MZT2B, HOXC8, CTDP1, KIF13B, KIFAP3, FER, KIF20B, CENPE, CSNK1D, AFG2A, CCSAP, HSD3B2, SEPTIN6, TMEM9, MZT1, LYST, IQGAP1, FKBP6, MAPK3, MAST2,
TBCE, ARL2, ZNF415, CCT7, CKAP5, TCP1, KIF13A, TBCC, MX1, DYNC1I2, PINX1, TAF1A, DRC4, CCNA1, AFG2B, DISC1, KLHL22, AGBL4, RBM39

Set: microtubule cytoskeleton
The part of the cytoskeleton (the internal framework of a cell) composed of microtubules and associated proteins. (Gene Ontology, GO_0015630)
Link: http://amigo.geneontology.org/amigo/term/GO:0015630
